Organism: Mus musculus
Source: Gene Ontology annotations
Aspect: molecular function
Evidence codes: IEA electronic annotation; ISO sequence orthology

Genes annotated directly (3):
- Skp1 (S-phase kinase-associated protein 1): enables, IEA; ISO
- Prkn (parkin RBR E3 ubiquitin protein ligase): enables, IEA; ISO
- Styx (serine/threonine/tyrosine interaction protein): enables, ISO

GO term: F-box domain binding
Binding to an F-box domain of a protein.
Identifier: GO:1990444
Parent terms: is a protein domain specific binding
